T cell mediated cytotoxicity (GO:0001913)
Homo sapiens, miEAA, GO Annotations indirect mature

microRNAs (282):
hsa-miR-3941, hsa-miR-1297, hsa-miR-182-5p, hsa-miR-7110-3p, hsa-miR-8070, hsa-miR-1827, hsa-miR-6513-3p, hsa-miR-197-3p, hsa-miR-6780b-3p, hsa-miR-4433a-3p, hsa-miR-548an, hsa-miR-4534, hsa-miR-21-5p, hsa-miR-520f-3p, hsa-miR-6764-5p, hsa-miR-548s, hsa-miR-6129, hsa-miR-6747-3p, hsa-miR-373-3p, hsa-miR-372-3p, hsa-miR-3929, hsa-miR-520c-3p, hsa-miR-4772-5p, hsa-miR-6768-3p, hsa-miR-4524a-3p,
hsa-miR-6771-5p, hsa-miR-190a-3p, hsa-miR-5695, hsa-miR-3938, hsa-miR-329-3p, hsa-miR-6883-5p, hsa-miR-203b-3p, hsa-miR-6880-5p, hsa-miR-411-5p, hsa-miR-7852-3p, hsa-miR-4478, hsa-miR-520b-3p, hsa-miR-4479, hsa-miR-3672, hsa-miR-4526, hsa-miR-6514-3p, hsa-miR-383-3p, hsa-miR-3934-5p, hsa-miR-323b-3p, hsa-miR-6133, hsa-miR-3622a-3p, hsa-miR-3145-5p, hsa-miR-484, hsa-miR-769-3p, hsa-miR-7154-5p,
hsa-miR-3147, hsa-miR-34a-3p, hsa-miR-6083, hsa-miR-6079, hsa-miR-4310, hsa-miR-6728-5p, hsa-miR-188-5p, hsa-miR-876-5p, hsa-miR-383-5p, hsa-miR-10a-5p, hsa-miR-4703-3p, hsa-miR-4780, hsa-miR-152-3p, hsa-miR-3691-3p, hsa-miR-6127, hsa-miR-6840-3p, hsa-miR-361-3p, hsa-miR-520g-3p, hsa-miR-4786-5p, hsa-miR-615-3p, hsa-miR-204-5p, hsa-miR-509-3p, hsa-miR-26b-5p, hsa-miR-5011-5p, hsa-miR-1915-3p,
hsa-miR-3119, hsa-miR-548am-3p, hsa-miR-6833-3p, hsa-let-7a-2-3p, hsa-miR-6817-3p, hsa-miR-4284, hsa-miR-486-5p, hsa-miR-3663-5p, hsa-miR-1306-5p, hsa-miR-767-5p, hsa-miR-1304-3p, hsa-miR-148b-3p, hsa-miR-148a-3p, hsa-miR-302c-3p, hsa-miR-6866-3p, hsa-miR-4756-3p, hsa-miR-7107-5p, hsa-miR-548aj-3p, hsa-miR-7160-5p, hsa-miR-4772-3p, hsa-miR-588, hsa-miR-2110, hsa-miR-3942-3p, hsa-miR-619-5p, hsa-miR-4257,
hsa-miR-3660, hsa-miR-548p, hsa-miR-548x-3p, hsa-miR-7161-3p, hsa-miR-6832-5p, hsa-miR-6854-5p, hsa-miR-6808-5p, hsa-miR-6809-3p, hsa-miR-3175, hsa-miR-501-3p, hsa-miR-520e-3p, hsa-miR-3613-3p, hsa-miR-6847-5p, hsa-miR-6849-3p, hsa-miR-3202, hsa-miR-4753-3p, hsa-miR-214-5p, hsa-miR-640, hsa-miR-302e, hsa-miR-6811-3p, hsa-miR-185-5p, hsa-miR-126-3p, hsa-miR-149-3p, hsa-miR-548g-5p, hsa-miR-548j-3p,
hsa-miR-5004-3p, hsa-miR-6864-3p, hsa-let-7g-3p, hsa-miR-335-5p, hsa-miR-6501-3p, hsa-miR-4475, hsa-miR-192-5p, hsa-miR-302d-3p, hsa-miR-6893-5p, hsa-miR-6746-5p, hsa-miR-548aq-3p, hsa-miR-4644, hsa-miR-15a-5p, hsa-miR-6825-5p, hsa-miR-31-5p, hsa-miR-378a-5p, hsa-miR-8062, hsa-miR-302a-3p, hsa-miR-130b-5p, hsa-miR-450b-3p, hsa-miR-7152-5p, hsa-miR-6785-5p, hsa-miR-4722-5p, hsa-miR-4755-5p, hsa-miR-6884-5p,
hsa-miR-548ae-3p, hsa-miR-6770-5p, hsa-miR-520d-3p, hsa-miR-4649-3p, hsa-miR-6873-3p, hsa-miR-6131, hsa-miR-4306, hsa-miR-7850-5p, hsa-miR-502-3p, hsa-miR-140-3p, hsa-miR-5693, hsa-miR-6771-3p, hsa-miR-3617-3p, hsa-miR-485-5p, hsa-miR-520a-3p, hsa-miR-218-5p, hsa-miR-4790-3p, hsa-miR-4738-3p, hsa-miR-636, hsa-miR-8082, hsa-miR-2392, hsa-miR-150-5p, hsa-miR-1290, hsa-miR-4531, hsa-miR-183-5p,
hsa-miR-4680-5p, hsa-miR-6778-3p, hsa-miR-4755-3p, hsa-miR-7977, hsa-miR-144-3p, hsa-miR-6890-3p, hsa-miR-6732-3p, hsa-miR-129-5p, hsa-miR-6765-3p, hsa-miR-450a-2-3p, hsa-miR-4484, hsa-miR-548aj-5p, hsa-miR-4670-3p, hsa-miR-6847-3p, hsa-miR-211-5p, hsa-miR-6857-5p, hsa-miR-3622b-3p, hsa-miR-124-3p, hsa-miR-5703, hsa-miR-6885-3p, hsa-miR-101-3p, hsa-miR-214-3p, hsa-miR-4768-3p, hsa-miR-24-3p, hsa-miR-6892-5p,
hsa-miR-651-3p, hsa-miR-3074-5p, hsa-miR-4716-5p, hsa-miR-125a-3p, hsa-miR-6821-3p, hsa-miR-4726-3p, hsa-miR-6823-5p, hsa-miR-6130, hsa-miR-4465, hsa-miR-4425, hsa-miR-548c-3p, hsa-miR-302b-3p, hsa-miR-6736-3p, hsa-miR-4516, hsa-miR-4510, hsa-miR-1234-3p, hsa-miR-3149, hsa-miR-764, hsa-miR-1249-5p, hsa-miR-623, hsa-miR-186-3p, hsa-miR-544b, hsa-miR-1278, hsa-miR-6810-5p, hsa-miR-5089-5p,
hsa-miR-940, hsa-miR-16-5p, hsa-miR-4434, hsa-miR-4524b-3p, hsa-miR-877-3p, hsa-miR-3692-3p, hsa-miR-1250-3p, hsa-miR-5006-3p, hsa-miR-1277-5p, hsa-miR-6787-3p, hsa-miR-552-5p, hsa-miR-9-5p, hsa-miR-6832-3p, hsa-miR-10b-5p, hsa-miR-4327, hsa-miR-603, hsa-miR-4293, hsa-miR-8071, hsa-miR-652-5p, hsa-miR-8060, hsa-miR-362-3p, hsa-miR-665, hsa-miR-548x-5p, hsa-miR-302c-5p, hsa-miR-425-3p,
hsa-miR-6759-3p, hsa-miR-4533, hsa-miR-4728-5p, hsa-miR-153-5p, hsa-miR-4802-3p, hsa-miR-4435, hsa-miR-7162-3p, hsa-miR-26a-5p, hsa-miR-548f-5p, hsa-miR-3675-3p, hsa-miR-6512-5p, hsa-miR-139-3p, hsa-miR-3187-3p, hsa-miR-548aw, hsa-miR-4701-5p, hsa-miR-6790-3p, hsa-miR-4684-5p, hsa-miR-4635, hsa-miR-6797-5p, hsa-miR-1468-3p, hsa-miR-4768-5p, hsa-miR-3167, hsa-miR-520h, hsa-miR-7157-5p, hsa-miR-7158-3p,
hsa-miR-4428, hsa-miR-4707-3p, hsa-miR-548ah-3p, hsa-miR-8485, hsa-miR-6513-5p, hsa-miR-6504-3p, hsa-miR-3165
